microRNA set: cell wall disruption in another organism (GO:0044278)
Species: Homo sapiens
Database: miEAA, GO Annotations indirect mature

microRNAs (11):
- hsa-miR-203a-3p
- hsa-miR-2277-3p
- hsa-miR-4706
- hsa-miR-4749-5p
- hsa-miR-4781-5p
- hsa-miR-6507-5p
- hsa-miR-6777-5p
- hsa-miR-6825-5p
- hsa-miR-6889-5p
- hsa-miR-7106-5p
- hsa-miR-766-5p
